Elsahy-Waters syndrome
Rattus norvegicus, Alliance of Genome Resources disease annotations

A syndrome that is characterized by brachycephaly, facial asymmetry, marked hypertelorism, proptosis, blepharochalasis, midface hypoplasia, broad nose with concave nasal ridge, and prognathism; radicular dentin dysplasia with consequent obliterated pulp chambers, apical translucent cysts, recurrent infections, and early loss of teeth; vertebral fusions, particularly at C2-C3; and moderate mental retardation.

Identifier: DOID:0080631
Synonyms: Brachioskeletogenital Syndrome; branchioskeletogenital syndrome; BSG syndrome; ESWS; hypospadias, hypertelorism, upper lid coloboma, and mixed-type hearing loss
Parent terms: is a bone development disease; is a syndrome
Evidence codes: IEA electronic annotation

Associated genes (1):
- Cdh11 (cadherin 11): implicated via orthology, IEA based on CDH11 (Hsa)
